Set: dolichol-linked oligosaccharide biosynthetic process
Species: Homo sapiens
Database: Harmonizome dataset GO Biological Process Annotations 2025
Description: The chemical reactions and pathways resulting in the formation of dolichol-linked oligosaccharide, usually by a stepwise addition of glycosyl chains to endoplasmic reticulum membrane-bound dolichol-P. (Gene Ontology, GO_0006488)
Link: http://amigo.geneontology.org/amigo/term/GO:0006488
Set type: biological process
Association: gene-biological process associations from curated gene annotations
Measurement: association by literature curation

Genes (21):
DOLPP1, ALG8, DPM1, ALG14, NUS1, ALG9, ALG11, SRD5A3, MPDU1, ALG6, ALG2, ALG5, DOLK, RFT1, DHDDS, ALG13, ALG1, ALG10B, ALG12, DPAGT1, ALG3
